ZNF304 (zinc finger protein 304)
Homo sapiens, ChEA3 tissue library, osteoblast

Content: genes co-expressed with the factor in samples of this tissue

Co-expressed genes (300):
ZNF398, ARMCX5, NUFIP2, USP38, AP1G1, LMTK2, ZNF81, UBR3, ANKRD17, EXOC8, PIK3R4, TNKS2, MAN1A2, NF1, ZNF134, GAPVD1, AFF4, SETD2, MFAP3, LMBR1, ASB7, ZNF17, DDI2, ZNF615, MTDH,
RANBP2, PUM1, TAOK1, ZNF354C, ZNF597, NSD1, ZBTB33, PTAR1, MIER3, SCAF11, ZNF112, TRIP12, MED13, ZBTB5, ZNF776, FBXW11, DICER1, BRD10, TASOR2, TRAPPC11, ZNF132, TRAF6, UBE4A, UBR1, PRR14L,
PARG, USP9X, USP24, RPS6KC1, MED23, TRAPPC10, HECTD1, GSK3B, CCNT1, CTNND1, ASH1L, FRS2, ZKSCAN8, ZNF879, ICE1, NIPBL, SLC9A6, ZNF41, PIKFYVE, RBM12B, BTBD7, ZNF12, ATG2B, LEMD3, ZNF510,
SETX, SNRK, ZBTB11, ZMYM4, HYCC2, ZNF551, BPTF, DOP1A, LCA5, LRP6, UBR2, RNF216, USP34, ATRN, ANKRD50, ARHGAP35, ZNF45, CMTR2, CDK12, MON2, ZYG11B, ZC3H11A, ZXDB, ARHGEF12, KDM5B,
RBAK, LNPEP, TMCC1, MIA3, ZNF75D, SLC71A1, ZNF148, ZNF800, NOTCH2, CUL5, RP11-113D6.10, SEC31A, ZKSCAN2, PLEKHA8, ZNF491, HMG20A, DDX6, PDZD8, PRDM10, KLHDC10, BAG5, LONP2, ZBTB40, KIDINS220, ATP11B,
TMTC3, KLHL20, ZNF594, CAMSAP2, ATR, TRAPPC8, RALGAPB, AMER1, ATAD2B, PIP4K2B, DNAJC3, HIPK1, WDR7, ZNF613, PIK3C2A, DSTYK, LUZP1, SMARCAD1, CMTM4, KIAA0232, CHD8, ZNF623, UBE3A, DHX29, ZBTB6,
SLC12A2, XPO4, USP47, SEC24B, AKAP9, KIF1B, KLHL9, SRPK2, INPP4A, FHIP2A, TMEM117, ANKIB1, LINS1, MTMR3, CLTC, CAND1, PDIK1L, DENND1B, GNAQ, GPATCH2L, RBM12, PHF8, NCOA1, ALS2, ZNF671,
PHF20L1, ARID2, FARP2, RAB3GAP2, ZNF136, ANKRD13C, ATMIN, INO80D, BRAF, CAMSAP1, ZNF14, FOXJ3, ZSCAN32, RC3H2, CPNE3, YTHDC2, PDS5A, ABHD17B, SOS2, SKIC3, VWA8, SETD7, MORC3, ZNF624, IDE,
TET2, LPGAT1, STX6, TPP2, ZXDA, BMPR2, SECISBP2L, EXOC6B, KMT2A, DENND5A, MIB1, DENND11, RELCH, KMT2C, ZRANB1, EVI5, VPS13D, FBXO21, ZNF614, FBXO30, DPP8, AP4E1, RAB3GAP1, SPOPL, MAPK1,
ARFGEF1, CANX, KDM5A, FBXO3, ARID4B, SLC39A9, XPR1, MAP2K4, ATXN7, MKLN1, ZNF587B, WDR47, RHOBTB1, SCAF8, POLR3B, SPECC1L, CDH11, PCDHGB3, CILK1, CTNNA1, UBR5, EPM2AIP1, RBFOX2, MACF1, ZNF221,
WDFY3, RSPRY1, PRMT9, RNF180, PLEKHM3, HEATR5B, SMG1, YTHDF3, TBCEL, HCFC2, SNX30, CASD1, SYNC, IQGAP1, EDEM3, GIT2, BCLAF1, SGMS2, AKAP11, ZNF507, DMXL1, FNDC3B, PCNX1, IFT70B, ZNF322,
TAF2, SEL1L, FKBP15, ECPAS, MBNL1, LRRC37A16P, ZNF548, RFX7, FAT1, MYO1E, VPS13B, FZD7, BBX, ZNF852, TEAD1, RALGAPA1, SCYL2, ZBTB41, PBRM1, ERCC6L2, ASTE1, CSDE1, MICU3, NR2C2, MAP1A
